DNA polymerase V complex
Pseudomonas aeruginosa PAO1, Gene Ontology annotations

A DNA polymerase complex that contains two UmuD' and one UmuC subunits, and acts in translesion DNA synthesis.

Identifier: GO:0009355
Parent terms: is a DNA polymerase complex
Aspect: cellular component
Evidence codes: IBA biological aspect of ancestor

Genes annotated directly (1):
- recA (recombinase A): part of, IBA
